2022-09-15 00:00:00
Mus musculus, miEAA, miRTarBase mature

microRNAs (2):
- mmu-miR-297a-5p
- mmu-miR-181a-5p
